Organism: Schizosaccharomyces pombe
Source: Gene Ontology annotations
Aspect: biological process
Evidence codes: IBA biological aspect of ancestor; IMP mutant phenotype

Genes annotated directly (5):
- hrq1 (RecQ type DNA helicase Hrq1): involved in, IMP PMID:22064477
- pso2 (DNA 5' exonuclease): involved in, IMP PMID:24192486
- rad13 (DNA repair nuclease Rad13): involved in, IMP PMID:22064477; IMP PMID:24192486
- rad16 (DNA repair endonuclease XPF): involved in, IMP PMID:22064477; IBA
- rhp14 (DNA repair protein): involved in, IMP PMID:22064477; IBA

GO term: nucleotide-excision repair involved in interstrand cross-link repair
Any nucleotide-excision repair that is involved in interstrand cross-link repair.
Identifier: GO:1901255
Synonyms: NER involved in ICL repair; NER involved in interstrand cross-link repair; nucleotide-excision repair involved in ICL repair
Parent terms: is a nucleotide-excision repair; part of interstrand cross-link repair
